Organism: Mus musculus
Source: Gene Ontology annotations
Aspect: biological process
Evidence codes: IEA electronic annotation; ISO sequence orthology; ISS sequence or structural similarity

Genes annotated directly (2):
- Pnpt1 (polyribonucleotide nucleotidyltransferase 1): involved in, ISS; IEA; ISO
- Trmt10c (tRNA methyltransferase 10C, mitochondrial RNase P subunit): involved in, ISS; IEA; ISO

Further genes annotated to more specific terms (2):
Hsd17b10, Prorp

GO term: mitochondrial RNA 5'-end processing
Any process involved in forming the mature 5' end of an RNA molecule transcribed from a mitochondrial genome; occurs in the mitochondrion.
Identifier: GO:0000964
Parent terms: is a mitochondrial RNA processing; is a RNA 5'-end processing
Child terms with annotated genes: mitochondrial tRNA 5'-end processing (3)
